Organism: Pseudomonas aeruginosa PAO1
Source: Gene Ontology annotations
Aspect: biological process
Evidence codes: IEA electronic annotation

Genes annotated directly (1):
- phr (deoxyribodipyrimidine photolyase): involved in, IEA

GO term: photoreactive repair
The repair of UV-induced T-T, C-T and C-C dimers by directly reversing the damage to restore the original pyrimidines.
Identifier: GO:0000719
Parent terms: is a pyrimidine dimer repair
